MYO18B (Homo sapiens): relations recorded in MSigDB transcription factor motif sets

MYO18B has its expression controlled by HOXA4; MYB; NHLH1; PAX2; REPIN1; SRF.